demethylase activity (GO:0032451)
Homo sapiens, miEAA, GO Annotations indirect mature

microRNAs (62):
hsa-miR-6832-5p, hsa-miR-6511a-5p, hsa-miR-4729, hsa-miR-98-5p, hsa-miR-6849-3p, hsa-miR-335-3p, hsa-miR-6720-5p, hsa-miR-6516-5p, hsa-miR-196a-3p, hsa-miR-1827, hsa-miR-26b-5p, hsa-miR-676-5p, hsa-let-7b-5p, hsa-miR-6840-3p, hsa-miR-4252, hsa-miR-92a-3p, hsa-miR-8073, hsa-miR-342-5p, hsa-miR-10b-5p, hsa-miR-1305, hsa-miR-1266-3p, hsa-miR-4762-5p, hsa-miR-3662, hsa-miR-7703, hsa-miR-4793-3p,
hsa-miR-221-5p, hsa-miR-1292-3p, hsa-miR-6883-3p, hsa-miR-766-3p, hsa-miR-665, hsa-miR-132-3p, hsa-miR-155-5p, hsa-miR-3671, hsa-miR-329-3p, hsa-miR-4257, hsa-miR-3612, hsa-miR-23b-3p, hsa-miR-6512-3p, hsa-miR-10a-5p, hsa-miR-607, hsa-miR-500a-5p, hsa-miR-4695-5p, hsa-miR-2467-3p, hsa-miR-193b-3p, hsa-miR-508-5p, hsa-miR-6869-5p, hsa-miR-6086, hsa-miR-6732-3p, hsa-miR-1323, hsa-miR-377-5p,
hsa-miR-548o-3p, hsa-miR-153-5p, hsa-miR-3174, hsa-miR-212-3p, hsa-miR-708-5p, hsa-miR-3128, hsa-miR-650, hsa-miR-137-3p, hsa-miR-6499-3p, hsa-miR-1910-3p, hsa-miR-5696, hsa-miR-455-3p
